Organism: Homo sapiens
Source: Enrichr library Orphanet Augmented 2021
Set type: genes associated with a disease
Resource: http://www.orphadata.org/

Genes (107):
AADAT, ABI2, AHI1, ALDH7A1, ANTXR1, ARL6, ARMC9, BMPR1A, CAP2, CC2D2A, CCDC40, CDON, CEP112, CEP290, CEP89, CFAP263, CFAP300, CFAP36, CHST3, CIBAR1, CSRP2, DCBLD2, DIXDC1, DNAL1, DOCK7,
DPY19L4, DYNC2H1, DYNC2LI1, DZIP1, DZIP3, EFNB3, EML1, ENAH, EXTL2, FAM161A, FAM171B, FAM229B, FBXL2, FBXO36, FERMT2, FKBP14, GPR161, GPX8, GULP1, HACD3, HECTD2, IFT22, IFT56, IFT81, IQCK,
KIAA1549, LARP6, LCA5, LRRC49, LRRIQ1, MAGI1, MAP1B, MDH1B, MID1, MLF1, MORF4L2, MORN4, MPDZ, MYH10, NCKAP1, NGRN, NME5, NPHP1, NUCKS1, ODAD2, OSCP1, PFN2, PGAP1, PYGO1, RAB40A,
RAI14, RASSF8, RBFOX2, RCN2, RPGRIP1L, SCARA3, SIX4, SLC30A9, SPIN1, STXBP4, TCAF1, TCTN1, TCTN2, TEAD1, TLCD5, TMEM138, TMEM216, TMEM231, TMEM237, TMEM67, TMTC3, TP53BP1, TSPAN6, TTC8, TUSC3,
UGGT2, USP46, WDR19, WDR35, ZC3H14, ZNF214, ZNF423

Gene set: Joubert syndrome with oculorenal defect ORPHA:2318
